Disease: Joubert syndrome 39
Species: Homo sapiens
Database: Rat Genome Database disease ontology annotations
Description: A Joubert syndrome that has material basis in homozygous or compound heterozygous mutation in the TMEM218 gene on chromosome 11q24.2.
Identifier: DOID:0061342
Synonyms: JBTS39
Parent terms: is a autosomal recessive disease; is a Joubert syndrome
Evidence codes: IAGP association of genotype and phenotype

Genes annotated directly (1):
- TMEM218 (transmembrane protein 218): IAGP from ClinVar; IAGP from OMIM; IAGP from ClinVar PMID:25741868
